Disease: HUPRA Syndrome
Species: Homo sapiens
Database: Rat Genome Database disease ontology annotations
Description: This disease is a severe autosomal recessive multisystem disorder characterized by onset in infancy of progressive renal failure leading to electrolyte imbalances, metabolic alkalosis, pulmonary hypertension, hypotonia, and delayed development. Affected individuals are born prematurely.
Identifier: DOID:9005811
Synonyms: HUPRAS; HYPERURICEMIA, PULMONARY HYPERTENSION, RENAL FAILURE, ALKALOSIS SYNDROME; HYPERURICEMIA, PULMONARY HYPERTENSION, RENAL FAILURE, AND ALKALOSIS; hyperuricemia, pulmonary hypertension, renal failure, and alkalosis syndrome; SARS2-RELATED CONDITION
Parent terms: is a kidney failure; is a hyperuricemia; is a syndrome; is a pulmonary hypertension; is a Alkalosis
Evidence codes: IAGP association of genotype and phenotype

Genes annotated directly (2):
- LOC130064387: IAGP from ClinVar PMID:25741868
- SARS2 (seryl-tRNA synthetase 2, mitochondrial): IAGP from OMIM; IAGP from ClinVar PMID:17576681; IAGP from ClinVar PMID:21255763; 4 more
